# MP:0003078 aphakia

Organism: Mus musculus
Source: Enrichr library MGI Mammalian Phenotype 2017
Set type: genes associated with a phenotype

Genes (16):
- Adam17 (a disintegrin and metallopeptidase domain 17)
- Alkbh1 (alkB homolog 1, histone H2A dioxygenase)
- Atf4 (activating transcription factor 4)
- Bmp7 (bone morphogenetic protein 7)
- Fat1 (FAT atypical cadherin 1)
- Grip1 (glutamate receptor interacting protein 1)
- Lhx2 (LIM homeobox protein 2)
- Mab21l1 (mab-21-like 1)
- Mab21l2 (mab-21-like 2)
- Nat1 (N-acetyl transferase 1)
- Ndst1 (N-deacetylase/N-sulfotransferase (heparan glucosaminyl) 1)
- Pax6 (paired box 6)
- Pitx3 (paired-like homeodomain transcription factor 3)
- Ppp1r13l (protein phosphatase 1, regulatory subunit 13 like)
- Pygo2 (pygopus 2)
- Znrf3 (zinc and ring finger 3)
